DG(22:5n6/0:0/22:5n6)
Homo sapiens, Harmonizome dataset HMDB Metabolites of Enzymes

Link: http://www.hmdb.ca/metabolites/HMDB56359
Set type: metabolite
Association: protein-metabolite associations by manual literature curation
Measurement: association by literature curation

Genes (108):
- AGK (acylglycerol kinase)
- AKAP13 (A-kinase anchoring protein 13)
- ARAF (A-Raf proto-oncogene, serine/threonine kinase)
- ARHGAP29 (Rho GTPase activating protein 29)
- ARHGAP45 (Rho GTPase activating protein 45)
- ARHGEF2 (Rho/Rac guanine nucleotide exchange factor 2)
- ARHGEF28 (Rho guanine nucleotide exchange factor 28)
- AWAT1 (acyl-CoA wax alcohol acyltransferase 1)
- AWAT2 (acyl-CoA wax alcohol acyltransferase 2)
- BRAF (B-Raf proto-oncogene, serine/threonine kinase)
- CDC42BPA (CDC42 binding protein kinase alpha)
- CDC42BPB (CDC42 binding protein kinase beta)
- CDC42BPG (CDC42 binding protein kinase gamma)
- CDIPT (CDP-diacylglycerol--inositol 3-phosphatidyltransferase)
- CDS1 (CDP-diacylglycerol synthase 1)
- CDS2 (CDP-diacylglycerol synthase 2)
- CEL (carboxyl ester lipase)
- CHPT1 (choline phosphotransferase 1)
- CIT (citron rho-interacting serine/threonine kinase)
- DAGLA (diacylglycerol lipase alpha)
- DAGLB (diacylglycerol lipase beta)
- DEF8 (differentially expressed in FDCP 8 homolog)
- DGAT1 (diacylglycerol O-acyltransferase 1)
- DGAT2 (diacylglycerol O-acyltransferase 2)
- DGAT2L6 (diacylglycerol O-acyltransferase 2 like 6)
- DGKA (diacylglycerol kinase alpha)
- DGKB (diacylglycerol kinase beta)
- DGKD (diacylglycerol kinase delta)
- DGKE (diacylglycerol kinase epsilon)
- DGKG (diacylglycerol kinase gamma)
- DGKH (diacylglycerol kinase eta)
- DGKI (diacylglycerol kinase iota)
- DGKK (diacylglycerol kinase kappa)
- DGKQ (diacylglycerol kinase theta)
- GAL3ST1 (galactose-3-O-sulfotransferase 1)
- GMIP (GEM interacting protein)
- KSR1 (kinase suppressor of ras 1)
- KSR2 (kinase suppressor of ras 2)
- LIPC (lipase C, hepatic type)
- LIPE (lipase E, hormone sensitive type)
- LIPF (lipase F, gastric type)
- LIPG (lipase G, endothelial type)
- LPL (lipoprotein lipase)
- MOGAT1 (monoacylglycerol O-acyltransferase 1)
- MOGAT2 (monoacylglycerol O-acyltransferase 2)
- MOGAT3 (monoacylglycerol O-acyltransferase 3)
- MYO9B (myosin IXB)
- PCYT1A (phosphate cytidylyltransferase 1A, choline)
- PGS1 (phosphatidylglycerophosphate synthase 1)
- PITPNM1 (phosphatidylinositol transfer protein membrane associated 1)
- PLCB1 (phospholipase C beta 1)
- PLCB2 (phospholipase C beta 2)
- PLCB3 (phospholipase C beta 3)
- PLCB4 (phospholipase C beta 4)
- PLCD1 (phospholipase C delta 1)
- PLCD3 (phospholipase C delta 3)
- PLCD4 (phospholipase C delta 4)
- PLCE1 (phospholipase C epsilon 1)
- PLCG1 (phospholipase C gamma 1)
- PLCG2 (phospholipase C gamma 2)
- PLCH1 (phospholipase C eta 1)
- PLCH2 (phospholipase C eta 2)
- PLCZ1 (phospholipase C zeta 1)
- PLEKHM1 (pleckstrin homology and RUN domain containing M1)
- PLEKHM3 (pleckstrin homology domain containing M3)
- PLPP1 (phospholipid phosphatase 1)
- PLPP2 (phospholipid phosphatase 2)
- PLPP3 (phospholipid phosphatase 3)
- PNLIP (pancreatic lipase)
- PNLIPRP1 (pancreatic lipase related protein 1)
- PNLIPRP2 (pancreatic lipase related protein 2 (gene/pseudogene))
- PNLIPRP3 (pancreatic lipase related protein 3)
- PNPLA2 (patatin like domain 2, triacylglycerol lipase)
- PNPLA3 (patatin like domain 3, 1-acylglycerol-3-phosphate O-acyltransferase)
- PNPLA4 (patatin like domain 4, phospholipase and triacylglycerol lipase)
- PRKCA (protein kinase C alpha)
- PRKCB (protein kinase C beta)
- PRKCD (protein kinase C delta)
- PRKCE (protein kinase C epsilon)
- PRKCG (protein kinase C gamma)
- PRKCH (protein kinase C eta)
- PRKCI (protein kinase C iota)
- PRKCQ (protein kinase C theta)
- PRKCZ (protein kinase C zeta)
- PRKD1 (protein kinase D1)
- PRKD2 (protein kinase D2)
- PRKD3 (protein kinase D3)
- RAF1 (Raf-1 proto-oncogene, serine/threonine kinase)
- RAPGEF2 (Rap guanine nucleotide exchange factor 2)
- RASGRP1 (RAS guanyl releasing protein 1)
- RASGRP2 (RAS guanyl releasing protein 2)
- RASGRP4 (RAS guanyl releasing protein 4)
- RASSF1 (Ras association domain family member 1)
- ROCK1 (Rho associated coiled-coil containing protein kinase 1)
- ROCK2 (Rho associated coiled-coil containing protein kinase 2)
- SGMS1 (sphingomyelin synthase 1)
- SGMS2 (sphingomyelin synthase 2)
- SLC27A1 (solute carrier family 27 member 1)
- STAC3 (SH3 and cysteine rich domain 3)
- TNS2 (tensin 2)
- TRPC3 (transient receptor potential cation channel subfamily C member 3)
- TRPC6 (transient receptor potential cation channel subfamily C member 6)
- TRPC7 (transient receptor potential cation channel subfamily C member 7)
- UNC13A (unc-13 homolog A)
- UNC13B (unc-13 homolog B)
- UNC13C (unc-13 homolog C)
- VAV2 (vav guanine nucleotide exchange factor 2)
- VAV3 (vav guanine nucleotide exchange factor 3)
